# FGFR3 (fibroblast growth factor receptor 3)

Organism: Homo sapiens
Source: KEA3, GTEx.coexp library
Content: genes co-expressed with the kinase across GTEx samples

Co-expressed genes (300):
PSAPL1, LIPK, EPN2, RDH13, SPTLC3, LY6D, DAPL1, KPRP, TLCD1, CDSN, TFAP2A, GJB5, FGF22, LINC00511, SPTBN2, NHSL1, OVOL1-AS1, PLA2G2F, HRAS, ADGRF4, BAIAP2, GGT6, GJB3, KRT1, KRT14,
PHLPP1, IL18, BNIPL, SLC39A2, SGPL1, ABI1, PLA2G3, TRIM29, LRIT2, PGLYRP4, POU2F3, SLURP1, SPPL3, ALOXE3, TMPRSS13, ANO8, GAN, BLMH, GLTP, EXPH5, BICD2, LAD1, PLA2G4E, EFNA3, HOPX,
NIPAL1, AHNAK2, MLIP-IT1, NIPAL4, KLRF2, RASSF10, SOX15, PLEKHN1, LINC00640, KRT77, WNT16, RARG, NDFIP2, PAK6, LYPD3, SULT2B1, SACK1F, TOP6BL, TUFT1, POU3F1, PTPN13, WFDC5, KLK8, ANKFN1, TLCD3A,
POF1B, MYCL, BPIFC, RNF39, TMEM45A, MIR205HG, LORICRIN, CD207, ARAP2, CLEC2A, SDR9C7, ALDH3B2, APCDD1, CASP14, LINC01254, GPRIN2, ARHGEF5, CELSR2, RNF227, PTK6, IGFL3, DEGS2, EDDM13, FBXO27, SCEL,
HOXC13-AS, ZNF385A, JUP, VAV3, KRTDAP, IQANK1, TECR, ACVR1B, SACK1C, RLIG1, SERPINA12, LYPD6B, RORA, OLFM2, TP63, IRX4, LINC02560, KCTD1, PERP, DLK2, SBSN, EVPL, HES2, PHLDB3, CBLC,
RHOV, LAMB4, PGAP2, RGS12, CDC42BPG, WNT7B, C3orf52, PLA2G4E-AS1, ALOX12B, XKRX, LTB4R2, PGLYRP3, GSDMC, HNRNPA1P33, DSG1, DSC1, TGM5, LINC02247, GPR87, GJA1, DDR1, MTMR1, GPR143, ZNF750, GRHL2,
PKP1, TMEM254, MINK1, IL20RA, SLC6A9, KRT10, KRT5, ASPRV1, PLCH2, CENPP, COL17A1, PKP3, DSP, ADORA2B, OSBPL2, ADGRF2P, CAPNS2, EPHB3, KLK7, IPPK, IL36R, IRF6, PPP1R13L, DEGS1, LINC01805,
TET3, CPA4, COL7A1, VANGL2, SP6, WNT4, CLTB, GRAMD1C, AADACL2, NECTIN1, CA12, RHBDL2, RIN1, ARSF, THEM5, CCDC120, TRPV3, CYP4F22, RAB38, PLA2G4F, DLX5, SYT8, IL20RB, SOX21-AS1, UNC93A,
SACK1H, TCHP, ATP13A5, SPTSSB, GSDMA, CDHR1, TMEM79, CWH43, KLK11, ACSBG1, HS3ST6, ELOVL4, DLX3, ACAD9, FLG2, ANKRD35, ABCA12, MCUR1, DGCR2, RAB25, DSC3, GRHL1, CALML5, ARHGAP32, HR,
TFAP2C, SELENOI, PROM2, SACK1B, TRPM1, ATP6V1C2, SCRIB, FOXN1, LYPD5, KLK5, IL36RN, TMEM134, DMKN, CDS1, SERPINB5, BCL11A, RAPGEFL1, KLC3, CD1A, RDH12, ESRP1, WNT3, BCL11B, PHGDH, CLDN1,
GJB4, PARD6G, LIPM, SRD5A1, ACER1, IFFO2, NKPD1, KLF5, IL36B, ZNF273, PITPNA, KCNK7, LGALS7, KPLCE, C2CD4D, SOX21, LRP4, ETV3, EPHX3, ABHD12B, LY6G6C, RAB40C, FLG, IGSF3, INAVA,
KRT80, ELOVL7, TNS4, CAMSAP3, NCCRP1, TINCR, TP53AIP1, LGALSL, SDR42E1, WIPF2, IL37, CXADR, LRP4-AS1, NECTIN4, SACK1G, CARD14, GATA3, SDC1, BMP7, ARHGEF4, CTNNBIP1, REEP4, CERS3, SERPINB7, EPHB6
